Organism: Rattus norvegicus
Source: Rat Genome Database disease ontology annotations
Evidence codes: ISO sequence orthology

Genes annotated directly (1):
- Coa8 (cytochrome c oxidase assembly factor 8): ISO from OMIM; ISO from ClinVar PMID:25175347

Disease: mitochondrial complex IV deficiency nuclear type 17
A COX deficiency, benign infantile mitochondrial myopathy that has material basis in homozygous or compound heterozygous mutation in the COA8 gene on chromosome 14q32.33.
Identifier: DOID:0070502
Synonyms: COA8-RELATED CONDITION; MC4DN17
Parent terms: is a autosomal recessive disease; is a COX deficiency, benign infantile mitochondrial myopathy
